microRNA set: Setd1b
Species: Mus musculus
Database: miEAA, NPInter mature

microRNAs (11):
mmu-miR-30c-2-3p mmu-miR-362-3p mmu-miR-434-3p mmu-miR-30a-3p mmu-miR-191-3p mmu-miR-384-3p mmu-miR-30e-3p mmu-miR-1950 mmu-miR-30b-3p mmu-miR-329-3p mmu-miR-30d-5p
